KMS34 HAEMATOPOIETIC AND LYMPHOID TISSUE
Homo sapiens, Enrichr library Cancer Cell Line Encyclopedia

Set type: genes highly expressed in a cancer cell line relative to other lines
Resource: https://portals.broadinstitute.org/ccle/home

Genes (182):
MAP3K19, MAF, QPCTL, LOC100505549, IFNAR2, LOC100131607, EGFEM1P, TNFRSF13B, USP29, SIGLEC7, LETM1, LOC100506238, GNAT2, BMP6, WDR64, PBXIP1, SHBG, ST8SIA2, ANKRD24, KLF15, IRF4, DENND1B, LOC389023, OXR1, C2CD4B,
UBE2NL, SLC25A53, OR1A2, LOC100134713, AGK, CLEC7A, SCNN1B, IGKV4-1, CYP26A1, MAGEB18, ELMOD1, SELPLG, LOC100506406, GPR22, ABCD2, LIME1, TNFRSF17, RPH3A, LOC100505760, OPALIN, ITGB7, IGKC, CCR1, BANK1, LOC154872,
LOC100130992, KCNN3, PTP4A3, FGFR3, IFNW1, NSD2, STBD1, TRAT1, ERMN, ERCC6L2-AS1, OMG, LOC100507408, SLC25A20, PLD4, IGFLR1, FOXP2, PM20D1, KCNA10, LOC728743, LOC285548, PRDM1, ASMTL-AS1, CLEC1A, LNP1, MGC14436,
CLIC2, ALDH1L2, XK, LOC100287598, TXNDC11, DCC, EIF2AK3, MYBPC2, LOC401442, ZNF740, DUSP26, KCNK4, HBD, NAP1L2, GPRC5D, GABRB2, RSPH4A, TSHR, FABP6, SRPRB, LINC02877, PDAP1, CD320, SPCS1, COMMD3,
SPINK2, RNF187, BIN2, CCDC110, OR10A5, LOC286184, CNTN5, PIM2, DPY19L2P3, PGLYRP2, MGC15705, NIPSNAP3B, AMPD1, TMEM258, MORC1, TUFM, DNAJC1, LOC219347, CYLC2, C1QB, LOC728052, MEI1, C21orf91-OT1, MKX, LAX1,
MZB1, PIN1P1, LOC100129104, FAM149A, NRG2, ANKRD36BP2, GPR63, RORA, HCRT, LOC100131733, IL6R, MPPED2, LOC100507652, LINC02912, LOC100506776, TEX14, FLJ25758, KCNA3, IGF1, MMP16, CFAP47, FLJ35390, KIAA1328, COL6A6, TENT5C,
OR10H3, ANKDD1A, IL12RB1, TP53INP1, INHBE, B4GALT3, LOC100129250, C3AR1, LOC100652904, LOC100507562, P2RX1, CETN1, YAF2, ZC2HC1B, ZBP1, LOC100505963, GJA10, NACA2, CCDC163, NDNF, LOC100506546, SPATS2, SLC9A9, MIR17HG, SLAMF7,
TLR9, POLR2J4, CD28, OMD, ABRA, ITM2A, DEFB121
